Organism: Homo sapiens
Source: Rat Genome Database disease ontology annotations
Evidence codes: EXP inferred from experiment; IAGP association of genotype and phenotype

Genes annotated directly (1):
- SPRED1 (sprouty related EVH1 domain containing 1): EXP from CTD; IAGP from ClinVar; IAGP from OMIM; 17 more

Disease: Legius syndrome
A RASopathy characterized by multiple cafe-au-lait macules and possible skin fold freckling without neurofibromas, optic gliomas, or Lisch nodules that has material basis in heterozygous mutation in the SPRED1 gene on chromosome 15q14.
Identifier: DOID:0070484
Synonyms: LGSS; neurofibromatosis type 1-like syndrome; NF1-like syndrome; NFLS; SPRED1-RELATED DISORDER
Parent terms: is a autosomal dominant disease; is a RASopathy; is a Cafe-au-Lait Spots
